cytokine production (GO:0001816)
Homo sapiens, miEAA, GO Annotations indirect mature

microRNAs (342):
hsa-miR-212-3p, hsa-miR-6799-5p, hsa-miR-4781-3p, hsa-miR-522-5p, hsa-miR-5582-3p, hsa-miR-6815-3p, hsa-miR-1252-5p, hsa-miR-142-3p, hsa-miR-203b-3p, hsa-miR-184, hsa-miR-3667-5p, hsa-miR-548an, hsa-miR-6749-3p, hsa-miR-6785-5p, hsa-miR-921, hsa-miR-4294, hsa-miR-4483, hsa-miR-8067, hsa-miR-25-3p, hsa-miR-451b, hsa-miR-4256, hsa-miR-4476, hsa-miR-548f-3p, hsa-miR-329-3p, hsa-miR-323b-3p,
hsa-miR-519c-5p, hsa-miR-1208, hsa-miR-6880-5p, hsa-miR-5692b, hsa-miR-548p, hsa-miR-493-3p, hsa-miR-4782-5p, hsa-let-7b-5p, hsa-miR-149-3p, hsa-miR-8085, hsa-miR-6129, hsa-miR-6745, hsa-miR-5589-5p, hsa-miR-1827, hsa-miR-122-5p, hsa-miR-525-5p, hsa-miR-514b-3p, hsa-miR-371a-5p, hsa-miR-7855-5p, hsa-miR-3609, hsa-miR-6124, hsa-miR-548ar-3p, hsa-miR-3689c, hsa-miR-519c-3p, hsa-miR-6779-5p,
hsa-miR-1293, hsa-miR-30d-5p, hsa-miR-520h, hsa-miR-4536-5p, hsa-miR-371b-5p, hsa-miR-19a-3p, hsa-miR-6086, hsa-miR-3977, hsa-miR-652-3p, hsa-miR-6875-3p, hsa-miR-505-3p, hsa-miR-892a, hsa-miR-30c-5p, hsa-miR-1910-3p, hsa-miR-3202, hsa-miR-20b-3p, hsa-miR-580-5p, hsa-miR-4789-3p, hsa-miR-6512-5p, hsa-miR-4728-5p, hsa-miR-6727-3p, hsa-miR-6793-3p, hsa-miR-518f-5p, hsa-miR-4537, hsa-miR-363-3p,
hsa-miR-623, hsa-miR-548az-3p, hsa-miR-466, hsa-miR-3157-5p, hsa-miR-4443, hsa-miR-20b-5p, hsa-miR-4796-3p, hsa-miR-1273h-5p, hsa-miR-324-3p, hsa-miR-367-3p, hsa-miR-132-3p, hsa-miR-8086, hsa-miR-6508-5p, hsa-miR-4310, hsa-miR-519a-3p, hsa-miR-2681-5p, hsa-miR-6883-5p, hsa-miR-661, hsa-miR-6798-3p, hsa-miR-16-1-3p, hsa-miR-630, hsa-miR-4732-5p, hsa-miR-616-5p, hsa-miR-1249-5p, hsa-miR-193b-3p,
hsa-miR-6878-5p, hsa-miR-6830-3p, hsa-miR-6511a-5p, hsa-miR-6731-5p, hsa-miR-939-3p, hsa-miR-8055, hsa-miR-3689d, hsa-miR-518d-5p, hsa-miR-523-5p, hsa-miR-6764-5p, hsa-miR-6864-3p, hsa-miR-4512, hsa-miR-146a-5p, hsa-miR-3658, hsa-miR-7106-5p, hsa-miR-362-3p, hsa-miR-4777-5p, hsa-miR-4671-5p, hsa-miR-6504-3p, hsa-miR-6797-5p, hsa-miR-516b-5p, hsa-miR-548az-5p, hsa-miR-5587-5p, hsa-miR-4722-3p, hsa-miR-4750-3p,
hsa-miR-6884-5p, hsa-miR-7703, hsa-miR-3174, hsa-miR-3689a-3p, hsa-miR-4680-5p, hsa-miR-3671, hsa-miR-3612, hsa-miR-3163, hsa-miR-6876-5p, hsa-miR-511-5p, hsa-miR-19b-3p, hsa-miR-24-3p, hsa-miR-6747-3p, hsa-miR-4731-5p, hsa-miR-30e-5p, hsa-miR-4510, hsa-miR-6780a-5p, hsa-miR-6731-3p, hsa-miR-5681a, hsa-miR-10a-3p, hsa-miR-363-5p, hsa-miR-1976, hsa-miR-512-3p, hsa-miR-6768-5p, hsa-miR-2861,
hsa-miR-1183, hsa-miR-3179, hsa-miR-4496, hsa-miR-519b-5p, hsa-miR-32-5p, hsa-miR-520g-3p, hsa-miR-30a-5p, hsa-miR-324-5p, hsa-miR-7851-3p, hsa-miR-2467-3p, hsa-miR-6760-3p, hsa-miR-16-2-3p, hsa-miR-93-5p, hsa-miR-1304-3p, hsa-miR-4474-5p, hsa-miR-7114-3p, hsa-miR-92a-3p, hsa-miR-5186, hsa-miR-4797-3p, hsa-miR-1277-5p, hsa-miR-17-5p, hsa-miR-4325, hsa-miR-106b-5p, hsa-miR-92b-3p, hsa-miR-6832-5p,
hsa-miR-202-5p, hsa-miR-4497, hsa-miR-4635, hsa-miR-372-5p, hsa-miR-21-5p, hsa-miR-205-5p, hsa-miR-3175, hsa-miR-550b-2-5p, hsa-miR-6130, hsa-miR-4766-3p, hsa-miR-490-3p, hsa-miR-4261, hsa-miR-3924, hsa-miR-4257, hsa-miR-3124-3p, hsa-miR-485-5p, hsa-miR-5571-5p, hsa-miR-4710, hsa-miR-185-5p, hsa-miR-7111-5p, hsa-miR-1468-3p, hsa-miR-3674, hsa-miR-5706, hsa-miR-4640-3p, hsa-miR-211-5p,
hsa-miR-9-5p, hsa-miR-1915-3p, hsa-miR-17-3p, hsa-miR-3662, hsa-miR-337-3p, hsa-miR-650, hsa-miR-31-5p, hsa-miR-4755-5p, hsa-miR-1227-3p, hsa-miR-374b-3p, hsa-miR-374a-5p, hsa-miR-323a-5p, hsa-miR-744-3p, hsa-miR-889-3p, hsa-miR-4495, hsa-miR-1299, hsa-miR-6825-5p, hsa-miR-519b-3p, hsa-miR-526b-5p, hsa-miR-3192-5p, hsa-miR-6516-3p, hsa-miR-145-5p, hsa-miR-190a-3p, hsa-let-7a-5p, hsa-miR-498-5p,
hsa-miR-103a-2-5p, hsa-miR-4659b-3p, hsa-miR-20a-5p, hsa-miR-106a-5p, hsa-miR-380-3p, hsa-miR-6501-5p, hsa-miR-379-3p, hsa-miR-520a-5p, hsa-miR-4487, hsa-miR-6778-3p, hsa-miR-6770-5p, hsa-miR-613, hsa-miR-552-3p, hsa-miR-3910, hsa-miR-5006-3p, hsa-miR-6812-3p, hsa-miR-548n, hsa-miR-335-5p, hsa-miR-1267, hsa-miR-4672, hsa-miR-5692c, hsa-miR-558, hsa-miR-4690-5p, hsa-miR-1253, hsa-miR-5011-5p,
hsa-miR-548t-5p, hsa-miR-129-5p, hsa-miR-6133, hsa-miR-519d-3p, hsa-miR-548c-3p, hsa-miR-345-5p, hsa-miR-204-5p, hsa-miR-744-5p, hsa-miR-6507-3p, hsa-miR-514a-3p, hsa-miR-155-5p, hsa-miR-6792-3p, hsa-miR-766-5p, hsa-miR-4311, hsa-miR-511-3p, hsa-miR-124-3p, hsa-miR-7157-5p, hsa-miR-6873-5p, hsa-miR-6073, hsa-miR-373-5p, hsa-miR-3941, hsa-miR-6505-5p, hsa-miR-7856-5p, hsa-miR-548ax, hsa-miR-3689b-3p,
hsa-miR-6823-5p, hsa-miR-519a-5p, hsa-miR-3160-3p, hsa-miR-6851-5p, hsa-miR-4700-3p, hsa-miR-548e-3p, hsa-miR-7847-3p, hsa-miR-223-5p, hsa-miR-526b-3p, hsa-miR-4423-5p, hsa-miR-218-5p, hsa-miR-30b-3p, hsa-miR-143-3p, hsa-miR-8485, hsa-miR-877-5p, hsa-miR-6832-3p, hsa-miR-367-5p, hsa-miR-6844, hsa-miR-6134, hsa-miR-1-3p, hsa-miR-6127, hsa-miR-3154, hsa-miR-651-3p, hsa-miR-520c-5p, hsa-miR-7975,
hsa-miR-377-5p, hsa-miR-496, hsa-miR-30b-5p, hsa-miR-411-3p, hsa-miR-4762-3p, hsa-miR-4739, hsa-miR-4691-5p, hsa-miR-518e-5p, hsa-miR-6760-5p, hsa-miR-4749-5p, hsa-miR-6801-5p, hsa-miR-760, hsa-miR-548ao-5p, hsa-miR-3672, hsa-miR-7158-3p, hsa-miR-30a-3p, hsa-miR-6885-3p, hsa-miR-548ah-5p, hsa-miR-676-5p, hsa-miR-4706, hsa-miR-1180-5p, hsa-miR-3180-5p, hsa-miR-4659a-3p, hsa-miR-526a-5p, hsa-miR-6499-3p,
hsa-miR-206, hsa-miR-548a-3p, hsa-miR-4709-5p, hsa-miR-320a-3p, hsa-miR-548l, hsa-miR-548e-5p, hsa-miR-603, hsa-miR-361-3p, hsa-miR-489-3p, hsa-miR-4279, hsa-miR-4756-5p, hsa-miR-421, hsa-miR-6826-5p, hsa-miR-1321, hsa-miR-6758-3p, hsa-miR-195-3p, hsa-miR-7159-5p
